Organism: Caenorhabditis elegans
Source: Gene Ontology annotations
Aspect: biological process
Evidence codes: IBA biological aspect of ancestor; IGI genetic interaction; IMP mutant phenotype; NAS non-traceable author statement

Genes annotated directly (4):
- ins-18 (INSulin related): involved in, IGI with daf-2 PMID:11274053; IMP PMID:11274053
- let-92 (Serine/threonine-protein phosphatase 2A catalytic subunit): involved in, NAS PMID:19249087
- paa-1 (putative serine/threonine-protein phosphatase PP2A regulatory subunit): involved in, NAS PMID:19249087
- pptr-1 (Serine/threonine-protein phosphatase 2A regulatory subunit pptr-1): involved in, IGI with akt-1, daf-2 PMID:19249087; NAS PMID:19249087; IBA

Complexes and other annotated entities (1):
- PP2A-PPTR-1 phosphatase complex: involved in, NAS PMID:19249087

GO term: negative regulation of insulin receptor signaling pathway
Any process that stops, prevents, or reduces the frequency, rate or extent of insulin receptor signaling.
Identifier: GO:0046627
Synonyms: down regulation of insulin receptor signaling pathway; down-regulation of insulin receptor signaling pathway; downregulation of insulin receptor signaling pathway; negative regulation of insulin receptor signalling pathway
Parent terms: is a negative regulation of signal transduction; is a regulation of insulin receptor signaling pathway; is a negative regulation of cellular response to insulin stimulus
Regulates: negatively regulates insulin receptor signaling pathway
